sensory organ development (GO:0007423)
Drosophila melanogaster, FlyEnrichr library GO Biological Process GeneRIF Predicted zscore

Set type: genes predicted for the term from their co-expression with genes already linked to it

Genes (38):
exd, ihog, shg, CBP, wg, Inx3, Psi, tkv, nkd, Dcp-1, Acn, CtBP, ec, Dlish, Tollo, fz2, pod1, drl, sinu, Inx2, fz, fj, rump, ogre, glo,
Utx, N, ci, pzg, dlp, mav, jing, grh, ed, heph, Wnt5, Fas3, trn
